# utilization of carbon source: decreased (D-glucose)

Organism: Candida albicans SC5314
Source: Candida Genome Database phenotype annotations

Genes whose perturbation gives this phenotype (2):
- GRR1 (SCF ubiquitin ligase complex subunit): null, homozygous diploid, classical genetics PMID:16987179
- HGT4 (glucose sensor): null, homozygous diploid, classical genetics, in the presence of Antimycin A PMID:17030998; null, homozygous diploid, classical genetics PMID:17030998

Parent terms: is a utilization of carbon source: decreased
